Organism: Candida albicans SC5314
Source: Gene Ontology annotations
Aspect: molecular function
Evidence codes: IBA biological aspect of ancestor

Genes annotated directly (1):
- SRV2: enables, IBA

GO term: adenylate cyclase binding
Binding to an adenylate cyclase.
Identifier: GO:0008179
Synonyms: adenylyl cyclase binding
Parent terms: is a enzyme binding
